microRNA set: GO0001964 startle response
Species: Rattus norvegicus
Database: miEAA, miRWalk GO mature

microRNAs (1):
rno-miR-132-3p
